Organism: Homo sapiens
Source: Alliance of Genome Resources disease annotations
Evidence codes: IAGP association of genotype and phenotype

Associated genes (1):
- SLC2A2 (solute carrier family 2 member 2): implicated, IAGP

Disease: Fanconi-Bickel syndrome
A glucose metabolism disease characterized by hepatorenal glycogen accumulation, proximal renal tubular dysfunction, and impaired utilization of glucose and galactose that has material basis in homozygous or compound heterozygous mutations in the SLC2A2 gene on chromosome 3q26.2.
Identifier: DOID:0070562
Synonyms: FBS; glycogenosis, Fanconi type
Parent terms: is a autosomal recessive disease; is a glucose metabolism disease
